Disease: PLIN4-related distal myopathy
Species: Homo sapiens
Database: Orphanet rare diseases and associated genes
Identifier: ORPHA:696063
Parent terms: is a Autosomal dominant distal myopathy

Associated genes (1):
- PLIN4 (perilipin 4): disease-causing germline mutation(s), PMID:35499779
